GO term: gamma-aminobutyric acid signaling pathway
Species: Dictyostelium discoideum
Database: Gene Ontology annotations
Description: The series of molecular signals generated by the binding of gamma-aminobutyric acid (GABA, 4-aminobutyrate), an amino acid which acts as a neurotransmitter in some organisms, to its receptor on the surface of a target cell.
Identifier: GO:0007214
Synonyms: 4-aminobutanoate signaling pathway; 4-aminobutanoate signalling pathway; 4-aminobutyrate signaling pathway; 4-aminobutyrate signalling pathway; GABA signaling pathway; GABA signalling pathway
Parent terms: is a cell-cell signaling
Aspect: biological process
Evidence codes: IBA biological aspect of ancestor; IMP mutant phenotype

Genes annotated directly (4):
- gpaG (G-protein subunit alpha 7): acts upstream of or within, IMP PMID:19176583
- grlE (G-protein-coupled receptor family 3 protein 5): acts upstream of or within, IMP PMID:16672332 | involved in, IBA
- grlP (G-protein-coupled receptor family 3 protein 15): involved in, IBA
- grlQ: involved in, IBA
